long-chain fatty acid biosynthetic process
Xenopus tropicalis, Gene Ontology annotations

The chemical reactions and pathways resulting in the formation of a long-chain fatty acid. A long-chain fatty acid has an aliphatic tail containing 13 to 22 carbons.

Identifier: GO:0042759
Synonyms: long-chain fatty acid anabolism; long-chain fatty acid biosynthesis; long-chain fatty acid formation; long-chain fatty acid synthesis
Parent terms: is a long-chain fatty acid metabolic process; is a fatty acid biosynthetic process
Aspect: biological process
Evidence codes: IBA biological aspect of ancestor

Genes annotated directly (1):
- asah2 (N-acylsphingosine amidohydrolase (non-lysosomal ceramidase) 2): involved in, IBA
